Disease: Schopf-Schulz-Passarge syndrome
Species: Xenopus tropicalis
Database: Alliance of Genome Resources disease annotations
Description: An ectodermal dysplasia characterized by multiple eyelid apocrine hidrocystomas, palmoplantar keratoderma, hypotrichosis, hypodontia and nail dystrophy that has material basis in homozygous or compound heterozygous mutation in the WNT10A gene on chromosome 2q35.
Identifier: DOID:0111647
Synonyms: eccrine tumors-ectodermal dysplasia; eccrine tumors with ectodermal dysplasia; keratosis palmoplantaris-cystic eyelids-hypodontia-hypotrichosis syndrome; keratosis palmoplantaris with cystic eyelids, hypodontia, and hypotrichosis; palmoplantar hyperkeratosis-cystic eyelids-hypodontia-hypotrichosis syndrome; palmoplantar keratoderma-cystic eyelids-hypodontia-hypotrichosis syndrome
Parent terms: is a autosomal dominant disease; is a anodontia; is a ectodermal dysplasia; is a eyelid benign neoplasm; is a palmoplantar keratosis; is a hypotrichosis
Evidence codes: IEA electronic annotation

Associated genes (1):
- wnt10a (Wnt family member 10A): implicated via orthology, IEA based on WNT10A (Hsa)
